# mir652

Organism: Homo sapiens
Source: Harmonizome dataset GeneRIF Biological Term Annotations
Set type: biological term
Association: gene-biological term associations from literature-supported statements describing functions of genes
Measurement: association by literature curation

microRNA 652. microRNAs (miRNAs) are short (20-24 nt) non-coding RNAs that are involved in post-transcriptional regulation of gene expression in multicellular organisms by affecting both the stability and translation of mRNAs. miRNAs are transcribed by RNA polymerase II as part of capped and polyadenylated primary transcripts (pri-miRNAs) that can be either protein-coding or non-coding. The primary transcript is cleaved by the Drosha ribonuclease III enzyme to produce an approximately 70-nt stem-loop precursor miRNA (pre-miRNA), which is further cleaved by the cytoplasmic Dicer ribonuclease to generate the mature miRNA and antisense miRNA star (miRNA*) products. The mature miRNA is incorporated into a RNA-induced silencing complex (RISC), which recognizes target mRNAs through imperfect base pairing with the miRNA and most commonly results in translational inhibition or destabilization of the target mRNA. The RefSeq represents the predicted microRNA stem-loop. [provided by RefSeq, Sep 2009] (NCBI Entrez Gene Database, 724022)

Genes (4):
- MIR127 (microRNA 127)
- MIR376A1 (microRNA 376a-1)
- MIR571 (microRNA 571)
- MIR652 (microRNA 652)
